Disease: familial atrial fibrillation
Species: Drosophila melanogaster
Database: Alliance of Genome Resources disease annotations
Description: An atrial fibrillation that has material basis in autosomal dominant inheritance of the familial atrial fibrillation (ATFB) genes.
Identifier: DOID:0050650
Synonyms: ATFB; familial atrial fibrillations
Parent terms: is a atrial fibrillation
Evidence codes: IEA electronic annotation

Associated genes (9):
- Irk1 (Inwardly rectifying potassium channel 1): implicated via orthology, IEA based on KCNJ2 (Hsa)
- Irk2 (Inwardly rectifying potassium channel 2): implicated via orthology, IEA based on KCNJ2 (Hsa)
- Mlc-c (Myosin light chain cytoplasmic): implicated via orthology, IEA based on MYL4 (Hsa)
- Nup154 (Nucleoporin 154kD): implicated via orthology, IEA based on NUP155 (Hsa)
- para (paralytic): implicated via orthology, IEA based on SCN5A (Hsa)
- pnr (pannier): implicated via orthology, IEA based on GATA5 (Hsa)
- Sh (Shaker): implicated via orthology, IEA based on KCNA5 (Hsa)
- Sur (Sulfonylurea receptor): implicated via orthology, IEA based on ABCC9 (Hsa)
- zfh2 (Zn finger homeodomain 2): implicated via orthology, IEA based on ZFHX3 (Hsa)
